Set: PROTEIN SYNTHESIS INHIBITOR
Species: Homo sapiens
Database: Harmonizome dataset DGIdb Drug Targets 2026
Link: https://dgidb.org/results?searchType=drug&searchTerms=PROTEIN SYNTHESIS INHIBITOR
Set type: drug
Association: protein-drug associations by data aggregation and curation
Measurement: association by data aggregation

Genes (12):
IFNA1, IGFBP1, APOA1, NOP2, EDN1, GAPDH, CCND1, PTH, DDIT3, HSPA4, SLC2A4, PRL
